Loperamide
Homo sapiens, Harmonizome dataset CTD Gene-Chemical Interactions

A synthetic piperidine derivative, effective against diarrhoea resulting from gastroenteritis or inflammatory bowel disease. (Chemical Entities of Biological Interest Ontology, CHEBI_6532)

Link: http://ctdbase.org/detail.go?type=chem&acc=D008139
Set type: chemical
Association: gene-chemical associations by manual literature curation
Measurement: association by literature curation

Genes (8):
NR1I2, PLD2, MAPK1, MAPK3, SLC22A2, NFKBIA, CES2, NR1I3
